pharyngeal pumping shallow
Caenorhabditis elegans, WormBase phenotype annotations

Pharyngeal muscle contractions show less displacement than that observed in control animals.

Identifier: WBPhenotype:0000378
Parent terms: is a pharyngeal pumping variant

Genes whose perturbation gives this phenotype (3):
- eya-1 (Protein phosphatase eya-1): (allele) WBPaper00026796
- unc-89 (Muscle M-line assembly protein unc-89): (allele) WB:WBVar00000029
- exp-2 (BTB domain-containing protein): (allele) WB:WBVar00242463
